# hsa-miR-658

Organism: Homo sapiens
Source: Harmonizome dataset TargetScan Predicted Nonconserved microRNA Targets
Set type: microRNA
Association: target gene-microRNA associations predicted using nonconserved miRNA seed sequences
Measurement: association by computational motif search

microRNA 658. microRNAs (miRNAs) are short (20-24 nt) non-coding RNAs that are involved in post-transcriptional regulation of gene expression in multicellular organisms by affecting both the stability and translation of mRNAs. miRNAs are transcribed by RNA polymerase II as part of capped and polyadenylated primary transcripts (pri-miRNAs) that can be either protein-coding or non-coding. The primary transcript is cleaved by the Drosha ribonuclease III enzyme to produce an approximately 70-nt stem-loop precursor miRNA (pre-miRNA), which is further cleaved by the cytoplasmic Dicer ribonuclease to generate the mature miRNA and antisense miRNA star (miRNA*) products. The mature miRNA is incorporated into a RNA-induced silencing complex (RISC), which recognizes target mRNAs through imperfect base pairing with the miRNA and most commonly results in translational inhibition or destabilization of the target mRNA. The RefSeq represents the predicted microRNA stem-loop. [provided by RefSeq, Sep 2009] (NCBI Entrez Gene Database, 724028)

Genes (157):
UPK1A, FLRT1, PNPLA3, ZEB1, IQCH, TIMM21, SPMIP5, GIPC1, SHC2, OPN4, RGS19, PNMA8B, KIFC2, LIMS2, GABRR1, S1PR2, TPP1, SECTM1, ZDHHC18, LHX6, PFKFB1, TRAF6, TRIM14, CRIPTO, STRADA,
BOK, TDRD9, KCNK13, ARSD, MAPK1IP1L, AGBL5, HOXA7, ZNF696, PRR35, HTR1D, TJAP1, NDUFA11, PPIL2, PRDM13, KREMEN1, GUCA2A, MICU1, DHX34, GGT5, ALPI, GTPBP1, DCX, MNMIP1, SPTB, CDS1,
CCDC57, SLC17A9, CEP250, NES, PCSK5, UBR7, TMEM52B, ZBTB7A, NDEL1, RASA3, WARS1, SLC25A10, SPPL2B, ZFYVE1, SACK1A, RASD2, SETBP1, GATA2, RUNX2, CCM2L, PRR12, NKX2-3, FA2H, DCTD, FNBP1,
DBNDD1, VASN, DCLK2, ZSWIM4, ATN1, RAB11B, SRL, ZNF770, TBC1D4, RAB31, FBXO27, CHMP6, PSD4, R3HDM4, AVP, F7, RNF112, GTF3C1, CCDC22, MYADM, COL6A2, RIPK4, TTC23, SH3BP5L, CSNK1E,
ARHGAP19, CIB2, DERL3, SEMA4D, BRF1, HOPX, FOXK2, RNF187, CEBPA, CSMD2, SLC7A5, STXBP6, MARCHF3, IKZF2, BDH1, ABLIM2, APTX, KLF13, SLC2A12, FAM107A, SMPDL3B, NCSTN, ZNF652, TRIM9, CNTNAP1,
HOXD8, CABP5, ST7, NUMA1, LHX4, FRA10AC1, CORO1C, PRTG, CASP2, KDM4C, SPATA31J1, KRTAP17-1, SAMD3, TAPBP, ZNF726, OTUD7B, ZNF22-AS1, SHOX, SHMT1, ZNF530, TMOD1, PCBD2, HABP4, ZFP41, CRTC3,
MISO1, C5orf47, CPLX1, SMTNL2, MAGIX, PXN, C6orf52

Link: http://www.targetscan.org/cgi-bin/targetscan/vert_70/targetscan.cgi?mirg=hsa-miR-658
